Organism: Drosophila melanogaster
Source: Alliance of Genome Resources disease annotations
Evidence codes: IEA electronic annotation

Associated genes (1):
- Axn (Axin): implicated via orthology, IEA based on AXIN1 (Hsa)

Further genes annotated to more specific terms (1):
CG8245

Disease: craniodiaphyseal dysplasia
An osteosclerosis that results in increased calcium concentration located in skull which decreases the size of cranium foramina and cervical spinal canal.
Identifier: DOID:0080032
Parent terms: is a osteosclerosis; is a Craniofacial Abnormalities
Child terms with annotated genes: craniotubular dysplasia Ikegawa type (1)
